regulation of thalamus size
Homo sapiens, Gene Ontology annotations

Any process that modulates the size of the thalamus. The thalamus is a part of the diencephalon that is composed of the dorsal thalamus and the ventral thalamus.

Identifier: GO:0090067
Parent terms: is a regulation of anatomical structure size
Aspect: biological process
Evidence codes: IMP mutant phenotype

Genes annotated directly (1):
- SLC6A4 (solute carrier family 6 member 4): involved in, IMP PMID:18378990
